Organism: Homo sapiens
Source: Harmonizome dataset GeneRIF Biological Term Annotations
Set type: biological term
Association: gene-biological term associations from literature-supported statements describing functions of genes
Measurement: association by literature curation

Genes (25):
ARTN, BDNF, CALCA, CFTR, CNR1, COMT, DRD2, DRD4, F2RL1, GFRA2, GHRL, HRAS, IGF1, IL31, KIT, NGF, SCN9A, SCNN1D, SEMA3A, SHC1, SLC6A4, TAS1R1, TRPA1, TRPM8, TRPV1

Gene set: sensation
